determination of dorsal/ventral asymmetry
Drosophila melanogaster, Gene Ontology annotations

Determination of asymmetry from the dorsal to the ventral side; as, the dorsoventral axis.

Identifier: GO:0048262
Synonyms: determination of dorsal-ventral asymmetry; determination of dorsoventral asymmetry
Parent terms: is a determination of bilateral symmetry; part of dorsal/ventral pattern formation
Child terms with annotated genes: determination of dorsal identity (2); determination of ventral identity (1)
Aspect: biological process
Evidence codes: IMP mutant phenotype

Genes annotated directly (2):
- pll (pelle): involved in, IMP PMID:7635064
- tub (tube): involved in, IMP PMID:10512628; IMP PMID:7635064

Further genes annotated to more specific terms (3):
grk, S, Dll
